Organism: Homo sapiens
Source: ChEA3, Enrichr query co-occurrence library
Content: the 300 genes that most often appear with the factor in gene lists submitted for enrichment analysis

Co-occurring genes (298):
STAT1, FOS, IRF1, STAT3, NCOA3, BHLHE40, JUN, MYC, EGR1, DNPEP, DDR2, CEBPB, ITM2C, JUNB, EPRS1, NFKB1, TRAF3, PKN1, EFNA2, JUND, ATF4, MAX, SMAD3, SP1, POLR1G,
KCNH4, CTDSP2, F11R, STAT5A, FOSL2, NOTCH1, PFKFB3, HOOK2, DDOST, SREBF1, AURKB, SOX4, RELA, EGR2, HHAT, PXDN, NAPSA, POLR1B, LMNA, MCL1, ATF3, ETS1, BTG2, CREM, STAT2,
SEC14L2, MRPS7, CREB1, HIF1A, NFIL3, IRF8, PRDM1, COLEC11, SRCAP, KLF4, ZFP36L1, PDPK1, PRNP, TCF7L2, STAT4, TCF7L1, STIP1, S100A10, PSMB8, PTPN1, PSMB9, ESRRA, MRPS12, TXNIP, PARP1,
USF2, DDIT4, YY1, PPP1R15A, CTSD, SGK1, FOXO1, FOXO3, BCL6, ARHGAP30, IRF7, TNFAIP3, TRIB1, LRIG1, KLF6, PARK7, RXRA, PKM, NFKBIA, HSPD1, ICAM1, STAT6, NPPC, ID3, KEAP1,
HOOK1, MELTF, IRF9, CDKN1A, SEC14L3, UBTF, NR5A1, ACTB, IKZF1, E2F3, VSIG2, SMAD7, FTH1, PRXL2A, FUBP1, SP3, PFDN2, PRKCSH, DNMT1, CCL2, IRF2, SOCS1, RARA, UBC, VDR,
HNRNPU, NCOA1, FANCA, NR3C1, PHGDH, CEBPA, DUSP6, GAPDH, BAD, PML, OSER1, PSMA7, IRF5, ELK4, DEDD, ISG15, BCL3, NOTCH2, H2AX, STAT5B, PLAU, HMGA1, FOSL1, TAGLN2, GLUL,
E2F1, FADS1, BCL2L1, MTCH1, HSPA8, REL, TP53, IFIH1, CTNNB1, PRKCD, S100A11, RGS2, UBA7, ID2, JAK2, MAP4K4, SRF, LFNG, ADAR, MLF2, CDC37, CIRBP, INPP5D, ARHGEF2, BACH2,
PDLIM7, CCND3, ETS2, PRDX5, CD48, CSTB, B2M, VEGFA, MRTFA, SLC1A5, MYB, RAB24, PBX1, VCL, EP300, LITAF, MEF2D, GDF15, TRIM28, IL6ST, MYH9, EZR, CLTC, JDP2, PTGS2,
CFL1, SP100, SREBF2, CITED2, SMIM29, SPI1, KLF13, GPX4, MACROH2A1, TSPAN14, SF3B1, FLNB, B3GNT2, LGALS9, MXI1, PTMA, UBE2D3, ENO1, TNFRSF14, PIGU, TCF12, TYK2, GNPDA1, THRA, PHLDB1,
ZMIZ1, IFIT3, NR5A2, PDGFB, PLK1, H1-2, RUNX1, SLC25A28, ID1, WSB1, DUSP12, CCND1, SHISA5, STK11, HNF4A, GRN, NFKB2, ARID3A, FDPS, PFKL, ZBTB7A, CEBPD, PRPF19, HSPE1, SDHC,
NFE2L2, ZFP36, SQSTM1, GADD45B, SOCS3, KIF21B, GC, HYOU1, GOLT1A, GLS2, SLAMF7, EPHX1, CDKN1B, MAP3K8, NR4A1, TMEM9, ZMYND8, RFX5, RIPK2, NUCB1, PSMB10, BRCA1, MAPKAPK2, FN1, NIT1,
NFIA, GPX1, BLM, LY6E, CXCR4, GNB2, BCL9L, TGIF1, RASSF5, KDM5B, CPEB4, GDI2, RIT1, ERRFI1, CD2BP2, XBP1P1, PLPPR3, THBS1, CBX7, ADA, MNT, FEM1C, CD44

Transcription factor: USF1 (upstream transcription factor 1)
